# negative regulation of microglial cell mediated cytotoxicity (GO:1904150)

Organism: Mus musculus
Source: miEAA, GO Annotations indirect mature

microRNAs (5):
mmu-miR-3470a, mmu-miR-532-3p, mmu-miR-3473d, mmu-miR-674-5p, mmu-miR-484
